Disease: kuru
Species: Homo sapiens
Database: Rat Genome Database disease ontology annotations
Description: A prion disease found exclusively among the Fore linguistic group natives of the highlands of NEW GUINEA. The illness is primarily restricted to adult females and children of both sexes. It is marked by the subacute onset of tremor and ataxia followed by motor weakness and incontinence. Death occurs within 3-6 months of disease onset. The condition is associated with ritual cannibalism, and has become rare since this practice has been discontinued. Pathologic features include a noninflammatory loss of neurons that is most prominent in the cerebellum, glial proliferation, and amyloid plaques. (From Adams et al., Principles of Neurology, 6th ed, p773)
Identifier: DOID:648
Synonyms: kuru encephalopathy
Parent terms: is a prion disease
Evidence codes: EXP inferred from experiment; IAGP association of genotype and phenotype

Genes annotated directly (1):
- PRNP (prion protein (Kanno blood group)): EXP from CTD; IAGP from ClinVar; IAGP from OMIM; 3 more
